Organism: Xenopus laevis
Source: Gene Ontology annotations
Aspect: biological process
Evidence codes: IEA electronic annotation

Genes annotated directly (2):
- pten.L (phosphatase and tensin homolog L homeolog): acts upstream of or within, IEA
- pten.S (phosphatase and tensin homolog S homeolog): acts upstream of or within, IEA

Further genes annotated to more specific terms (209):
hhip.S, dact1.L, rasa4.L, wt1.S, rnf43.S, pou5f3.3.L, nphp3.L, sh3bp4.L, syvn1.S, amer2.S, apc.L, sesn3.L, mdfic.S, nog.S, axin1.L, axin2.L, tank.L, dlk2.S, lzts2.L, akt1s1.L, spred2.L, sox18.S, castor1.L, dkk1.S, arrb2.S,
csnk1a1.L, ptch2.S, sulf2.S, ddit4.L, axin1.S, sulf2.L, cer1.S, castor2.L, sarm1.S, wfs1.L, nkiras2.L, dkk1.L, sulf1.L, bambi.S, rbpms2.S, akt1s1.S, apc2.L, sulf1.S, aida.L, tmem127.L, hhip.L, cblb.S, lmbr1l.L, dusp3.L, dkk3.S,
c1h12orf43.L, atad3a.L, rasal1.L, taf3.S, dand5.L, dusp1.S, rita1.L, atad3a.S, atm.L, slc35f6.L, chd8.L, sufu.S, phactr4.S, tbk1l.S, vangl2.L, usp8.L, sdhaf2.S, sox3.S, sfrp5.L, vangl2.S, spred3.L, cul3.S, sesn1.L, znrf3.L, prmt2.L,
frzb.L, nxn.S, lgr4.S, slc35f6.S, ovol2.S, mak.L, bighead.L, insig2.L, hyou1.S, dusp22.L, hspa5.L, nprl3.L, axin2l.S, dusp10.L, sox17a.L, notum.L, tmem53.L, gpatch3.L, smurf1.L, foxo1.L, dkk2.L, aida.S, apcdd1.S, pid1.L, hapstr1.S,
nog2.L, gsk3a.S, grem1.L, flcn.S, nog4.S, rasa3.L, sufu.L, dand5.S, apcdd1l.S, bambi.L, irx1.L, gsk3b.S, triap1.L, nog4.L, nfkbil1.L, syvn1.L, pou5f3.2.L, fgf9.S, tmem53.S, zgpat.L, acod1lb.L, gsk3b.L, cul3.L, sesn3.S, rnf152.S,
otud4.S, spred1.L, gsk3a.L, sox9.S, samhd1.L, hyou1.L, cptp.L, tbk1l.L, cblb.L, axin2.S, zbtb33.S, dusp22a.L, tank.S, axin2l.L, wnt11b.L, notum.S, usp10.S, kics2.L, rasa2.L, sarm1.L, trabd2b.L, ovol2.L, sox17b.S, ctnnbip1.L, ints9.S,
tmem127.S, chd8.S, rasa3.S, nprl2.S, rnf43.L, rnf152.L, sdhaf2.L, nphp4.2.L, tnfaip1.L, nog.L, sesn2.L, znrf3.S, dlk2.L, sox7.L, nkiras1.S, spred3.S, edil3.L, abhd8.L, dusp1.L, acod1.L, apcdd1.L, sfrp2.S, nkd1.L, tcf21.L, dusp22.S,
ddit4.S, lzts2.S, usp10.L, triap1.S, spsb3.L, sh3bp4.S, castor2.S, ldlrad4.S, nog2.S, pid1.S, phactr4.L, tsc2.L, deptorl.S, ptch2.L, ddx3x.S, irx1.S, frzb.S, rasa4.S, tbc1d7.L, wt1.L, ldlrad4.L, dkk2.S, arrb1.S, strap.L, sike1.L,
wnt11.S, pmepa1.S, trabd2b.S, ctnnbip1.S, dusp10.S, akt1.S, pmepa1.L, spred2.S, apc.S

GO term: negative regulation of signaling
Any process that stops, prevents, or reduces the frequency, rate or extent of a signaling process.
Identifier: GO:0023057
Parent terms: is a regulation of signaling; is a negative regulation of biological process
Regulates: negatively regulates signaling
Child terms with annotated genes: negative regulation of signal transduction (209); negative regulation of hormone secretion (1)
